Organism: Canis lupus familiaris
Source: Gene Ontology annotations
Aspect: biological process
Evidence codes: IEA electronic annotation

Genes annotated directly (1):
- KIFBP (kinesin family binding protein): involved in, IEA

Further genes annotated to more specific terms (15):
- ARMCX3 (armadillo repeat containing X-linked 3)
- ARMCX6 (armadillo repeat containing X-linked 6)
- HDAC6 (histone deacetylase 6)
- TRAK1 (trafficking kinesin protein 1)
- HAP1 (huntingtin associated protein 1)
- ACTR10 (actin related protein 10)
- ARMC10 (armadillo repeat containing 10)
- TRAK2 (trafficking kinesin protein 2)
- KIF5B (kinesin family member 5B)
- ARMCX1 (armadillo repeat containing X-linked 1)
- HSBP1 (heat shock factor binding protein 1)
- ARMCX2 (armadillo repeat containing X-linked 2)
- HIF1A (hypoxia inducible factor 1 subunit alpha)
- NEFL (neurofilament light chain)
- SYBU (syntabulin)

GO term: mitochondrion transport along microtubule
The directed movement of a mitochondrion along a microtubule, mediated by motor proteins.
Identifier: GO:0047497
Synonyms: mitochondrial migration along microtubule; mitochondrial transport along microtubule
Parent terms: is a establishment of mitochondrion localization, microtubule-mediated; is a organelle transport along microtubule
Child terms with annotated genes: axonal transport of mitochondrion (15)
